Heme Biosynthesis
Mus musculus, miEAA, miRPathDB WikiPathways mature

microRNAs (4):
- mmu-miR-122-5p
- mmu-miR-3083-5p
- mmu-miR-3098-3p
- mmu-miR-3473b
